GO term: inositol-1,3,4,5,6-pentakisphosphate 2-kinase activity
Species: Aspergillus nidulans FGSC A4
Database: Gene Ontology annotations
Description: Catalysis of the reaction: 1D-myo-inositol 1,3,4,5,6-pentakisphosphate + ATP = 1D-myo-inositol hexakisphosphate + ADP + H+.
Identifier: GO:0035299
Synonyms: inositol pentakisphosphate 2-kinase activity
Parent terms: is a inositol pentakisphosphate kinase activity
Aspect: molecular function
Evidence codes: IBA biological aspect of ancestor; IEA electronic annotation

Genes annotated directly (1):
- ANIA_01854 (inositol-pentakisphosphate 2-kinase): enables, IBA; IEA
